B cell proliferation
Macaca mulatta, Gene Ontology annotations

The expansion of a B cell population by cell division. Follows B cell activation.

Identifier: GO:0042100
Synonyms: B lymphocyte proliferation; B-cell proliferation; B-lymphocyte proliferation
Parent terms: is a B cell activation; is a lymphocyte proliferation
Child terms with annotated genes: B cell proliferation involved in immune response (3)
Aspect: biological process
Evidence codes: IEA electronic annotation; ISS sequence or structural similarity

Genes annotated directly (1):
- CD40LG (CD40 ligand): involved in, IEA; ISS

Genes annotated directly: involved in, IEA (9):
- CD180 (CD180 molecule)
- CD79A (CD79a molecule)
- CR2 (complement C3d receptor 2)
- CTPS1 (CTP synthase 1)
- NXPE3 (neurexophilin and PC-esterase domain family member 3)
- PCYT1A (phosphate cytidylyltransferase 1A, choline)
- PTPRC (protein tyrosine phosphatase receptor type C)
- RASGRP1 (RAS guanyl releasing protein 1)
- VAV1 (vav guanine nucleotide exchange factor 1)

Further genes annotated to more specific terms (2):
- GAPT (GRB2 binding adaptor protein, transmembrane)
- CD19 (CD19 molecule)
